Organism: Homo sapiens
Source: Enrichr library CellMarker Augmented 2021
Set type: marker genes of a cell type
Resource: http://biocc.hrbmu.edu.cn/CellMarker/

Genes (102):
UHMK1 TM9SF3 TMEM267 CMTR2 MBNL2 URI1 CSDE1 ZNF800 HCFC2 GPR180 PRSS3P2 BMI1 PRSS2 EML5 CFAP97 FBXL17 CBFB THAP12 SSX2IP PRSS1 AGGF1 UFL1 PDX1 RFK TBL1XR1
ABCD3 RNF6 APPBP2 TRMT13 INS NR1D2 CELA3A VPS13A MTDH ZBTB11 ZFAND1 LIG4 GNPDA2 STT3B RAD21 MBLAC2 CASD1 EBAG9 FBXL3 PRELID3B GCG RAD17 PCNP CUL5 SLC12A2
CD164 MIER3 TWF1 TRUB1 SOCS4 RLIG1 ZMYND11 ANKRD18EP KCNK16 SUCO SUZ12 ZNF664 TPD52 KIF5B DNAJB14 FAM91A1 LYSMD3 ATF2 CHUK SLC10A7 PNLIP EIF2A PDIK1L CAPN7 ATP11B
SLC25A46 PPP4R3B ARMC1 ZBTB41 SCAMP1 COMMD3 TFF1 MANEA KRR1 CD2AP TRAM1 CMPK1 LMBRD2 PRKAA1 AP1AR PDS5A TMEM263 MFSD6 REG3G EDEM3 ZBTB33 ARFGEF2 FAM199X TMED7 RB1
GABPA ZHX1

Set: Acinar cell:Pancreas
